Organism: Schizosaccharomyces pombe
Source: Gene Ontology annotations
Aspect: biological process
Evidence codes: IDA direct assay; IMP mutant phenotype

Genes annotated directly (1):
- its3 (1-phosphatidylinositol-4-phosphate 5-kinase): involved in, IMP PMID:29975157

Shown not to apply (1):
- opy1 (protein opy1): involved in, IDA PMID:33172987

GO term: 1-phosphatidyl-1D-myo-inositol 4,5-bisphosphate biosynthetic process
The chemical reactions and pathways resulting in the formation of 1-phosphatidyl-1D-myo-inositol 4,5-bisphosphate.
Identifier: GO:1902635
Synonyms: 1-phosphatidyl-1D-myo-inositol 4,5-bisphosphate anabolism; 1-phosphatidyl-1D-myo-inositol 4,5-bisphosphate biosynthesis; 1-phosphatidyl-1D-myo-inositol 4,5-bisphosphate formation; 1-phosphatidyl-1D-myo-inositol 4,5-bisphosphate synthesis; phosphatidylinositol-4,5-bisphosphate biosynthesis; PtdIns(4,5)P(2) biosynthesis
Parent terms: is a phosphatidylinositol phosphate biosynthetic process; is a 1-phosphatidyl-1D-myo-inositol 4,5-bisphosphate metabolic process
